nucleotide-excision repair factor 1 complex
Caenorhabditis elegans, Gene Ontology annotations

One of several protein complexes involved in nucleotide-excision repair; possesses DNA damage recognition and endodeoxynuclease activities. In S. cerevisiae, it is composed of Rad1p, Rad10p, and Rad14p; in human the subunits are ERCC4/XPF, ERCC1 and XPA, respectively.

Identifier: GO:0000110
Synonyms: NEF1 complex; XPA-ERCC1-ERCC4 complex
Parent terms: is a nucleotide-excision repair complex
Aspect: cellular component
Evidence codes: IBA biological aspect of ancestor

Genes annotated directly (3):
- xpa-1 (XPA C-terminal domain-containing protein): part of, IBA
- xpf-1 (DNA repair endonuclease XPF): part of, IBA
- ercc-1 (ERCC1-like central domain-containing protein): part of, IBA
